# Lung Neoplasms

Organism: Rattus norvegicus
Source: Rat Genome Database disease ontology annotations
Further genes annotated only to more specific terms: 6505
Evidence codes: IDA direct assay; IEP expression pattern; IMP mutant phenotype; ISO sequence orthology

Tumors of the LUNG.

Genes annotated directly (286):
- Cxcl14: ISO from CTD PMID:20562917
- Bhlhe41 (basic helix-loop-helix family, member e41): ISO from CTD PMID:27935865
- Ddr1: ISO from CTD PMID:21552421
- Mapk1: ISO from CTD PMID:11884234
- Hes1 (hes family bHLH transcription factor 1): ISO from CTD PMID:17804716
- Cpe: ISO from CTD PMID:27935865
- Sox2: ISO from CTD PMID:19801978
- Myo18b: ISO from CTD PMID:29054765
- Cdc5l (cell division cycle 5-like): ISO PMID:14647414
- Mir222: ISO from CTD PMID:25105010
- Pdcd1: ISO from CTD PMID:34166680
- Marcks: ISO from CTD PMID:27935865
- Cltb: ISO from CTD PMID:27935865
- Mir136: ISO from CTD PMID:25105010
- Bcl2l1: ISO from CTD PMID:16007126
- Mir494 (microRNA 494): ISO from CTD PMID:25105010
- Xpc: ISO from CTD PMID:17325666
- Sftpd: ISO from CTD PMID:14522914
- Ppbp: ISO from CTD PMID:27935865
- Mir34c: ISO from CTD PMID:25105010
- Ccng1 (cyclin G1): ISO from CTD PMID:16289808
- Foxm1: ISO from CTD PMID:16489016
- Pdlim4: ISO from CTD PMID:27935865
- Azgp1 (alpha-2-glycoprotein 1, zinc-binding): ISO from CTD PMID:18978557
- Mir10a: ISO from CTD PMID:25105010
- Map2k3: ISO PMID:24233520
- Mir127 (microRNA 127): ISO from CTD PMID:25105010
- Selenop: ISO from CTD PMID:19058871
- Chrna5: ISO from CTD PMID:18385738
- Apoc3: ISO from CTD PMID:19180532
- Igbp1: ISO from CTD PMID:21339737
- Ca12: ISO from CTD PMID:27935865
- Nfya (nuclear transcription factor Y subunit alpha): ISO from CTD PMID:16271038
- Ptma: ISO from CTD PMID:10822126
- Gpx3: ISO from CTD PMID:19180532
- Pdgfrb: ISO PMID:17050049
- Cbx7: ISO PMID:22214847
- Kdr: ISO from CTD PMID:35917945
- Cdkn2a: IDA PMID:11872642; IDA PMID:19409458; ISO from CTD PMID:11872642
- Ids: ISO from CTD PMID:27935865
- Ramp2: ISO from CTD PMID:17671114
- Fen1: ISO PMID:17589521; ISO from CTD PMID:28371273
- Mmp10: ISO from CTD PMID:22022614
- Alox12: ISO PMID:7511046
- Serpina1 (serpin family A member 1): ISO from CTD PMID:17902193
- Il6: ISO from CTD PMID:26372664
- Sidt2: ISO from CTD PMID:27935865
- Cyp1b1: ISO from CTD PMID:11376689
- Mir154 (microRNA 154): ISO from CTD PMID:25105010
- Adam28: ISO from CTD PMID:20544843
- Becn1: ISO from CTD PMID:22481206
- Hey1: ISO from CTD PMID:17804716
- Il2: ISO from CTD PMID:18298334
- Ceacam1: ISO from CTD PMID:21552421
- Cav1: ISO from CTD PMID:29247004
- Stat3: ISO from CTD PMID:38101582
- Mmp7: ISO PMID:19596921
- Notch3: ISO from CTD PMID:17804716
- Dpyd: ISO from CTD PMID:19020767
- Cd274: ISO from CTD PMID:27692344
- Ugt2b1: ISO from CTD PMID:17416778
- Tep1: ISO from CTD PMID:11323394
- Smc2: ISO from CTD PMID:27935865
- Casp7: disease progression, ISO PMID:23979166
- Cyp1a2: ISO from CTD PMID:22072123
- Tyrp1: ISO from CTD PMID:21552421
- Mir34b: ISO from CTD PMID:21339737
- Gstp1 (glutathione S-transferase pi 1): ISO from CTD PMID:17909032
- Tyms: ISO from CTD PMID:18281538
- Rad52: ISO from CTD PMID:26013599
- Gpx1: ISO from CTD PMID:11103801
- Rnaset2: ISO from CTD PMID:28604730
- Hras: ISO from CTD PMID:10779650
- Erbb2: ISO from CTD PMID:12483526
- Spp1: ISO from CTD PMID:21552421
- Esr1: ISO from CTD PMID:11872642
- Ercc3: susceptibility, ISO PMID:16835333
- Tshr: ISO from CTD PMID:9062474
- Pik3ca: ISO from CTD; ISO PMID:16847462
- Tp63: ISO from CTD PMID:20871597
- Apc: ISO from CTD PMID:18337602
- Tlr4: ISO from CTD PMID:19925653
- Fgfr1: ISO from CTD PMID:21936542
- Cbx5 (chromobox 5): ISO PMID:22900142
- Ier2: ISO from CTD PMID:27935865
- Cbr2: ISO from CTD PMID:18597497
- Cyp2e1: ISO from CTD PMID:1673675
- Myc: ISO from CTD PMID:16289808
- Hnf1b: ISO from CTD PMID:39887605
- Ccn2: ISO from CTD PMID:21552421
- Jun: ISO from CTD PMID:20716630
- Eaf2 (ELL associated factor 2): ISO from CTD PMID:20564326
- Arhgef5 (Rho guanine nucleotide exchange factor 5): ISO from CTD PMID:29054765
- Chst15: ISO from CTD PMID:27935865
- Hilpda (hypoxia inducible lipid droplet-associated): ISO from CTD PMID:27935865
- Chd4: ISO from CTD PMID:30008631
- Efnb2: ISO from CTD PMID:27935865
- Atox1 (antioxidant 1 copper chaperone): ISO from CTD PMID:23624903
- Notch2: ISO from CTD PMID:17804716
- Il10: ISO from CTD PMID:14587096
- Cdkn1c: ISO from CTD PMID:20512841
- Rarb: ISO from CTD PMID:14656941
- Cox17: ISO from CTD PMID:23624903
- Prdx6: ISO from CTD PMID:23692979
- Ace: ISO from CTD PMID:21552421
- Vhl: ISO from CTD PMID:16061637
- Chek2: ISO from CTD PMID:24880342
- Crp: ISO from CTD PMID:17114654
- Stn1: ISO from CTD PMID:28604730
- Pycard: ISO from CTD PMID:16778195
- Ar: ISO from CTD PMID:30008631
- Ifng: ISO from CTD PMID:7614408
- Chrna2 (cholinergic receptor nicotinic alpha 2 subunit): ISO from CTD PMID:28604730
- Grb7: ISO from CTD PMID:21552421
- Pten: ISO from CTD PMID:17909629
- Egfr: ISO PMID:11894009; ISO from CTD PMID:18927287
- Hmox1: ISO from CTD PMID:15688187
- Smarcc1: ISO from CTD PMID:21552421
- Mapk14: ISO from CTD PMID:17468755 | ameliorates, ISO PMID:31969449
- Ehmt2: ISO from CTD PMID:20940408
- Cwh43 (cell wall biogenesis 43 C-terminal homolog): ISO from CTD PMID:27935865
- Jund (JunD proto-oncogene, AP-1 transcription factor subunit): ISO from CTD PMID:27935865
- Muc16: ISO from CTD PMID:29552305
- Tsc1: ISO PMID:19966866
- Jag1: ISO from CTD PMID:17804716
- Pcna: ISO from CTD PMID:11884234
- Ada: ISO from CTD PMID:2305558
- Map2k7 (mitogen activated protein kinase kinase 7): ISO from CTD PMID:21317887
- Gja1: ISO from CTD PMID:15166089
- Birc5: ISO from CTD PMID:15981204
- Lect2: ISO from CTD PMID:30453282
- Chrnb4: ISO from CTD PMID:18385738
- Fos: ISO from CTD PMID:16289808
- Fgfr2: ISO from CTD PMID:17311802
- Gjb1: ISO from CTD PMID:15492231
- Ephx1: ISO from CTD PMID:17114358
- Irf4 (interferon regulatory factor 4): ISO from CTD PMID:35915169
- Il1r2 (interleukin 1 receptor type 2): ISO from CTD PMID:27935865
- Ergic3: ISO from CTD PMID:27588471
- Dapk1: ISO from CTD PMID:15172992
- Stk11: ISO from CTD PMID:17676035
- Pon1: ISO from CTD PMID:16323636
- Gast (gastrin): ISO from CTD PMID:11208460
- Sox9: ISO from CTD PMID:27935865
- Avpi1: ISO from CTD PMID:27935865
- Fas: ISO from CTD PMID:26192916
- Iqsec1: ISO from CTD PMID:27935865
- Muc12: ISO from CTD PMID:29054765
- Efemp1: ISO from CTD PMID:17671114
- Tfrc: ISO from CTD PMID:16904380
- Nqo1 (NAD(P)H quinone dehydrogenase 1): ISO PMID:12018106 | susceptibility, ISO PMID:15781212; ISO PMID:18798003
- Tgfb1: ISO from CTD PMID:11074608
- Dok1: ISO from CTD PMID:20139980
- Actb: ISO from CTD PMID:23692979
- Selenbp1: ISO from CTD PMID:14991897
- Ager: ISO from GAD PMID:15118671
- Ggt5: IEP PMID:9374738; ISO from CTD PMID:9374738
- Mir410: ISO from CTD PMID:25105010
- Anxa2: ISO from CTD PMID:20682992
- Fgf9: ISO from CTD PMID:20464547
- Htra1: ISO from CTD PMID:27935865
- Mthfr: ISO from CTD PMID:17389614
- Ces1d: ISO from CTD PMID:17114358
- Tnf: ISO from CTD PMID:14587096
- Dab2ip: ISO from CTD PMID:22046421
- Mir30a: ISO from CTD PMID:25105010
- Fhit: ISO from CTD PMID:10959838
- Usp18: ISO from CTD PMID:27980214
- Calml3: ISO from CTD PMID:27935865
- Nppa: ISO from CTD PMID:18717826
- Sftpb: ISO from CTD PMID:16570259
- Mir21: ISO from CTD PMID:27323401
- Mapk3: ISO from CTD PMID:11884234
- Gstm2: ISO from GAD PMID:15118671
- Mir146a: ISO from CTD PMID:25105010
- Chrna7: ISO from CTD PMID:24089524
- Gc: ISO from CTD PMID:17902193
- Secisbp2l: ISO from CTD PMID:28604730
- Sox30: ISO from CTD PMID:25435374
- Slc3a2: ISO from CTD PMID:26621329
- Nos2: ISO from CTD PMID:12460898
- Slc7a5: ISO from CTD PMID:26621329
- Srsf1: ISO PMID:15390079
- Brca2: ISO from CTD PMID:24880342
- Tert: ISO from CTD PMID:11323394 | treatment, ISO PMID:19903903
- Mir224: ISO from CTD PMID:25105010
- Apoa1 (apolipoprotein A1): ISO from CTD PMID:19180532
- Gstt1: ISO from CTD PMID:17000715
- Gstm1: ISO from GAD PMID:15118671; ISO from CTD PMID:17114358
- Ercc6: ISO from CTD PMID:17854076 | susceptibility, ISO PMID:18789574
- Cdkn1a: ISO from CTD PMID:12466968
- Tlr9: ISO PMID:18763053
- Kcnj15: ISO from CTD PMID:39725264
- Serping1: ISO from CTD PMID:27935865
- Stat5a: ISO from CTD PMID:21552421
- Foxp3: ISO from CTD PMID:34166680
- Mpp1: ISO from CTD PMID:21552421
- Cdh13: IDA PMID:17971904; ISO from CTD PMID:18337602; ISO PMID:9737784
- As3mt: ISO from CTD PMID:36399430
- Il24: ISO from CTD PMID:12830052
- Mir98: ISO from CTD PMID:27270317
- Casp8: ISO from CTD PMID:17450141
- Dok3: ISO from CTD PMID:20139980
- Tsc2: ISO from CTD PMID:30008631
- Riox2: ISO from CTD PMID:15897898
- Wt1: ISO from CTD PMID:14961577
- Ppp1r9b: severity, ISO PMID:21598252
- Nat1: susceptibility, ISO PMID:9626964
- Gclc: ISO from CTD PMID:27935865
- Tp53: IMP PMID:10564948; ISO from CTD PMID:11798837; ISO from GAD PMID:15118671; 1 more
- Apoe: ISO from CTD PMID:19180532
- Scgb3a2: ISO PMID:19418968; ISO PMID:20466451
- Mtor: treatment, ISO PMID:19966866
- Chrna3: ISO from CTD PMID:18385738
- Rtel1: ISO from CTD PMID:28604730
- Mpo: ISO from CTD PMID:12111688
- Erbb3: ISO from CTD PMID:12483526
- Robo1: ISO from CTD PMID:17671114
- Clca2: ISO from CTD PMID:27935865
- Dnmt3a: ISO from CTD PMID:26192916
- Mcl1: ISO from CTD PMID:19903766
- Ptgis: ISO from CTD PMID:11830527
- Ercc2: ISO from GAD PMID:15118671 | susceptibility, ISO PMID:17498557
- Ctnnb1: ISO from CTD PMID:18372914
- Id3: ISO from CTD PMID:21552421
- Alx4: ISO from CTD PMID:24037716
- Snd1: ISO from CTD PMID:25940438
- Met: ISO from CTD PMID:20934974
- Egr1: ISO from CTD PMID:27935865
- Col6a1: ISO from CTD PMID:23692979
- Nfe2l2: ISO from CTD PMID:31227482
- Runx3: ISO from CTD PMID:21552421
- Prdx1: ISO from CTD PMID:22537621
- Ank3: ISO from CTD PMID:27935865
- Prkn: ISO from CTD PMID:19946270
- Gata6: ISO from CTD PMID:16271038
- Wnt5a: ISO from CTD PMID:23349696
- Cyp24a1: ISO from CTD PMID:22797725
- Ikbkg (inhibitor of nuclear factor kappa B kinase regulatory subunit gamma): ISO from CTD PMID:17114358
- Emx2: ISO from CTD PMID:20697358
- Rchy1: ISO from CTD PMID:28191284
- Dok2: ISO from CTD PMID:20139980
- Kras: ISO from CTD PMID:10223196; ISO PMID:19966866
- Stim1: ISO from CTD PMID:27863410
- Tp73: ISO from CTD PMID:28212736
- Fubp1: ISO from CTD PMID:35915169
- Clptm1l: ISO from CTD PMID:18978787
- Tgfbr2 (transforming growth factor, beta receptor 2): ISO from CTD PMID:11074608
- Ogg1: ISO from CTD PMID:17441966
- Eef2: ISO from CTD PMID:21554491
- Tmem45a: ISO from CTD PMID:27935865
- Mir31: ISO from CTD PMID:20237410
- Ccnd1: ISO from CTD PMID:11307925
- Fosl2: ISO from CTD PMID:27935865
- Nrg1: ISO from CTD PMID:28604730
- Plau: severity, ISO PMID:2054790
- Ccn1 (cellular communication network factor 1): ISO from CTD PMID:27935865
- Fosb: ISO from CTD PMID:27935865
- Il1b: ISO from CTD PMID:22369883
- Acsm1: ISO from CTD PMID:17114358
- Lmntd1: ISO from CTD PMID:15064703
- Spry2: ISO from CTD PMID:15136453
- Ttr: ISO from CTD PMID:17902193
- A2m: ISO from CTD PMID:17902193
- Mir193a: ISO from CTD PMID:25105010
- Mmp1: ISO from CTD PMID:23548910
- Akt1: ISO from CTD PMID:12511591
- Map4k4: ISO from CTD PMID:27935865
- Dnai7: ISO from CTD PMID:15064703 | susceptibility, ISO PMID:16862160
- Atg101: ISO from CTD PMID:27935865
- Mmp9: ISO PMID:17914564; ISO PMID:20216542
- Pdcd4: ISO from CTD PMID:27323401
- Mir155: ISO from CTD PMID:25105010
- Ercc1: ISO from CTD PMID:30453383
- Rassf1: ISO PMID:12222680; ISO PMID:17325427; ISO from CTD PMID:18337602
- Mir370 (microRNA 370): ISO from CTD PMID:25105010
- Bap1: ISO from CTD PMID:26719535
- Mir1a-1 (microRNA 1a-1): ISO from CTD PMID:23761296
- Junb: ISO from CTD PMID:16289808
- Mirlet7bhg: ISO from CTD PMID:26199339
- Pggt1b: ISO from CTD PMID:22028818
- Cdkn1b (cyclin-dependent kinase inhibitor 1B): ISO from CTD PMID:12466968
- Dnase1l3: ISO from CTD PMID:21720004
- Mir487b: ISO from CTD PMID:25105010
- Raf1: ISO from CTD PMID:11884234
- Mir409: ISO from CTD PMID:25105010

Genes annotated directly: ISO from CTD (6):
Faslg, Map3k8, Irf1, Braf, Ppp2r1b, Slc22a18

Shown not to apply (1):
- Mmp1 : no association, ISO PMID:19843588

Identifier: DOID:9005172
Synonyms: lung neoplasm; pulmonary neoplasm; pulmonary neoplasms
Parent terms: is a lung disease; is a Respiratory Tract Neoplasms
Child terms with annotated genes: pulmonary venoocclusive disease 2 (1); lung cancer (6648); malignant mesothelioma (140); lung benign neoplasm (2); Bronchial Neoplasms (2284); Lung Carcinoid Tumors (4); Carney Triad (3)
